GOMF_CYSTEINE_TYPE_PEPTIDASE_ACTIVITY
Mus musculus, MSigDB 2026.2.Mm, GO molecular function

cysteine-type peptidase activity

Exact source: GO:0008234

Members (175):
4930486L24Rik, Actmap, Adgb, Atg4a, Atg4b, Atg4c, Atg4d, Atxn3, Bap1, BC051665, Blmh, Brcc3, Brcc3dc, Capn1, Capn10, Capn11, Capn12, Capn13, Capn15, Capn2, Capn3, Capn5, Capn7, Capn8, Capn9,
Capns1, Capns2, Casp1, Casp12, Casp14, Casp2, Casp3, Casp4, Casp6, Casp7, Casp8, Casp9, Cflar, Cstl1, Cts3, Cts6, Cts7, Cts8, Ctsb, Ctsc, Ctsf, Ctsh, Ctsj, Ctsk, Ctsl,
Ctsll3, Ctsm, Ctso, Ctsq, Ctsr, Ctss, Ctsw, Ctsz, Cyld, Desi1, Desi2, Eif3f, Espl1, Ggh, Gpaa1, Hint1, Josd1, Josd2, Lgmn, Malt1, Mindy1, Mindy2, Mindy3, Mindy4, Otub1,
Otub2, Otud1, Otud3, Otud4, Otud5, Otud6a, Otud6b, Otud7a, Otud7b, Otulin, Pgpep1, Pigk, Pigu, Psmd14, Scrn1, Scrn2, Scrn3, Semp2l1, Semp2l2a, Semp2l2b, Senp1, Senp2, Senp3, Senp5, Senp6,
Senp7, Senp8, Sfrp1, Tank, Tinag, Tinagl1, Tnfaip3, Trhde, Uchl1, Uchl3, Uchl4, Uchl5, Ufsp1, Ufsp2, Usp1, Usp10, Usp11, Usp12, Usp13, Usp14, Usp15, Usp16, Usp17la, Usp17lb, Usp17lc,
Usp17ld, Usp17le, Usp18, Usp19, Usp2, Usp20, Usp21, Usp22, Usp24, Usp25, Usp26, Usp27x, Usp28, Usp29, Usp3, Usp30, Usp31, Usp32, Usp33, Usp34, Usp35, Usp36, Usp37, Usp38, Usp39,
Usp4, Usp40, Usp42, Usp43, Usp44, Usp45, Usp46, Usp47, Usp48, Usp49, Usp5, Usp50, Usp51, Usp53, Usp54, Usp7, Usp8, Usp9x, Usp9y, Uspl1, Vcpip1, Yod1, Zc3h12a, Zranb1, Zup1
